Regulator: Phf12 (PHD finger protein 12)
Species: Mus musculus
Database: RegNetwork

Targets (29):
- Cbx5 (chromobox 5)
- Ccnb1ip1 (cyclin B1 interacting protein 1)
- Csnk2a1 (casein kinase 2, alpha 1 polypeptide)
- Gatad2a (GATA zinc finger domain containing 2A)
- Hdac1 (histone deacetylase 1)
- Hdac10 (histone deacetylase 10)
- Hdac11 (histone deacetylase 11)
- Hdac2 (histone deacetylase 2)
- Hdac4 (histone deacetylase 4)
- Hdac6 (histone deacetylase 6)
- Hdac7 (histone deacetylase 7)
- Hdac8 (histone deacetylase 8)
- Hr (Hr, lysine demethylase and nuclear receptor corepressor)
- Ing2 (inhibitor of growth family, member 2)
- Mbd2 (methyl-CpG binding domain protein 2)
- Mbd3 (methyl-CpG binding domain protein 3)
- Morf4l1 (mortality factor 4 like 1)
- Mta2 (metastasis-associated gene family, member 2)
- Mta3 (metastasis associated 3)
- Phf21a (PHD finger protein 21A)
- Rbbp4 (retinoblastoma binding protein 4, chromatin remodeling factor)
- Rbbp7 (retinoblastoma binding protein 7, chromatin remodeling factor)
- Sall1 (spalt like transcription factor 1)
- Sap18 (Sin3A-associated polypeptide 18)
- Sap30 (Sin3A associated protein 30)
- Satb2 (special AT-rich sequence binding protein 2)
- Sin3b (transcriptional regulator, SIN3B (yeast))
- Suds3 (suppressor of defective silencing 3 homolog (S. cerevisiae))
- Zfp217 (zinc finger protein 217)
